Organism: Caenorhabditis elegans
Source: Alliance of Genome Resources disease annotations
Evidence codes: IEA electronic annotation

Associated genes (1):
- lam-3 (Laminin subunit alpha lam-3): implicated via orthology, IEA based on LAMA2 (Hsa)

Disease: autosomal recessive limb-girdle muscular dystrophy type 23
An autosomal recessive limb-girdle muscular dystrophy characterized by slowly progressive proximal muscle weakness primarily affecting the lower limbs and resulting in gait difficulties that has material basis in y homozygous or compound heterozygous mutation in the LAMA2 gene on chromosome 6q22.
Identifier: DOID:0061132
Synonyms: autosomal recessive limb-girdle muscular dystrophy 23; LGMDR23
Parent terms: is a autosomal recessive limb-girdle muscular dystrophy
